autosomal recessive intellectual developmental disorder 56
Caenorhabditis elegans, Alliance of Genome Resources disease annotations

An autosomal recessive intellectual developmental disorder that has material basis in homozygous mutation in the ZC3H14 gene on chromosome 14q31.

Identifier: DOID:0081217
Synonyms: INTELLECTUAL DISABILITY, AUTOSOMAL RECESSIVE 56; Mental Retardation, Autosomal Recessive 56; MRT56; ZC3H14-RELATED CONDITION
Parent terms: is a autosomal recessive intellectual developmental disorder
Evidence codes: IEA electronic annotation

Associated genes (1):
- sut-2 (Zinc finger CCCH domain-containing protein 14): implicated via orthology, IEA based on Nab2 (Dme), ZC3H14 (Hsa)
